# metal ion binding

Organism: Macaca mulatta
Source: Gene Ontology annotations
Aspect: molecular function
Further genes annotated only to more specific terms: 1672
Evidence codes: IBA biological aspect of ancestor; IEA electronic annotation; ISS sequence or structural similarity

Binding to a metal ion.

Genes annotated directly (2):
- RPE (ribulose-5-phosphate-3-epimerase): enables, IBA
- FBP1 (fructose-bisphosphatase 1): enables, IEA; ISS

Genes annotated directly: enables, IEA (386):
A0A1D5QI20, A0A1D5RI93, A0A5F7ZXV8, A0A5F7ZZA2, ACACA, ACACB, ACP7, ADHFE1, AGGF1, AGMAT, ALAD, ALOX12, ALOX12B, ALOX15, ALOX5, ALOXE3, ANKFY1, AOX1, AOX2, AOX4, APEX1, APIP, ARAP1, ARG1, ARG2,
ARIH1, ARIH2, ARMC1, ATOX1, ATP7A, ATP7B, BIRC2, BIRC3, BIRC5, BIRC6, BIRC7, BRCA1, BSN, CAD, CARNS1, CBL, CBLB, CCS, CDK5RAP1, CDKAL1, CNOT4, CPS1, CPSF3, CPSF4, CPSF4L,
CYB561, CYB561A3, CYBRD1, DCP2, DDHD1, DDHD2, DHX57, DPH3, DRG1, DRG2, DTX1, DTX2, DTX4, DUS3L, EEA1, ELP3, ENDOD1, ENDOU, ENPP1, ENPP2, ENPP3, EXO1, EXOG, FGD1, FGD2,
FGD3, FGD4, FGD5, FGD6, FYCO1, GART, GLO1, GNA11, GNA12, GNA13, GNA14, GNA15, GNAI1, GNAI2, GNAI3, GNAL, GNAO1, GNAQ, GNAT1, GNAT2, GNAT3, GNAZ, GTPBP10, GTPBP3, GTPBP4,
GTPBP6, GTPBP8, H9H3J4, HAAO, HECTD1, HELZ, HELZ2, HERC2, HGS, HIF1AN, HMGCL, HRG, HSPBAP1, IDE, IDI1, IDO1, IDO2, ILKAP, IMPDH1, IMPDH2, ITPK1, JAG2, JMJD1C, JMJD4, JMJD6,
JMJD7, KDM2A, KDM2B, KDM3A, KDM3B, KDM4A, KDM4B, KDM4C, KDM4D, KDM5A, KDM5B, KDM5C, KDM5D, KDM6A, KDM6B, KDM7A, KDM8, LAP3, LIAS, LIMK2, LMAN2, LMAN2L, LNX1, LNX2, LOC100424768,
LOC694289, LOC695959, LOC698764, LOC703026, LOC712294, LOC713683, LONRF1, LONRF3, MBLAC1, MBNL1, MBNL2, MBNL3, MCCC1, METAP1, METAP1D, METAP2, MIB1, MIB2, MKRN1, MKRN2, MKRN3, MMUT, MOCS1, MT1A, MT1G,
MTG2, MTMR3, MTMR4, MTR, MUTYH, MXRA7, NAIP, NPEPL1, NRDC, NT5E, NUDT1, NUDT10, NUDT12, NUDT13, NUDT14, NUDT15, NUDT16, NUDT18, NUDT2, NUDT21, NUDT22, NUDT3, NUDT4, NUDT5, NUDT6,
NUDT7, NUDT8, NUDT9, NUP42, OLA1, PAN3, PAPOLG, PARN, PARP12, PC, PCCA, PCLO, PDE10A, PDE11A, PDE1A, PDE1B, PDE1C, PDE2A, PDE2A3, PDE3A, PDE3B, PDE4A, PDE4B, PDE4C, PDE4D,
PDE5A, PDE6A, PDE6B, PDE6C, PDE7A, PDE7B, PDE8A, PDE8B, PDE9A, PDP1, PDP2, PEX10, PHF2, PHF8, PHLPP1, PHLPP2, PIKFYVE, PIR, PITPNM1, PITPNM2, PITPNM3, PITRM1, PLEKHF1, PLEKHF2, PML,
PMPCA, PMPCB, POSTN, PP2D1, PPM1A, PPM1B, PPM1D, PPM1E, PPM1F, PPM1G, PPM1H, PPM1J, PPM1K, PPM1L, PPM1M, PPM1N, PPP1R10, PPTC7, PRNP, PRR3, RAD50, RAG1, RBM22, RBM26, RBM27,
RBSN, RC3H1, RC3H2, RIMKLA, RIMKLB, RIOX1, RIOX2, RNF10, RNF112, RNF113A, RNF113B, RNF121, RNF168, RNF175, RNF180, RNF185, RNF20, RNF207, RNF213, RNF220, RNF40, RPS10, RSAD1, RSAD2, RTEL1,
RUFY1, RUFY2, RUFY3, SCAF11, SDHAF4, SEC23IP, SMAP1, SNN, SOD1, SOD2, SOD3, SRP19, SRR, STX16, SUCLA2, TAB1, TBC1D13, TDO2, TDRD12, TGFBR2, TIPARP, TOE1, TOPORS, TPP1, TRAF2,
TRAF4, TRAF5, TRAF6, TRIM10, TRIM15, TRIM21, TRIM3, TRIM40, TRIM65, TRIM71, TRIM77, TRMT1, TRMT44, TRPM2, TYW5, U2AF1, U2AF1L4, UNK, UNKL, UPF1, UQCRC1, UQCRC2, UTY, WDFY1, WDFY2,
WDFY3, XDH, XIAP, ZC3H10, ZC3H11A, ZC3H12B, ZC3H12C, ZC3H12D, ZC3H13, ZC3H14, ZC3H15, ZC3H18, ZC3H3, ZC3H4, ZC3H6, ZC3H7A, ZC3H7B, ZC3H8, ZC3HAV1, ZFP36, ZFP36L1, ZFP36L2, ZFX, ZFY, ZFYVE1,
ZFYVE16, ZFYVE19, ZFYVE21, ZFYVE26, ZFYVE27, ZFYVE28, ZFYVE9, ZGPAT, ZMAT5, ZNF711, ZRSR2

Genes annotated directly: enables, IEA; IBA (5):
- LOC709451 (metallothionein 1-like)
- LOC709712 (metallothionein 1H-like)
- MT1E (metallothionein 1E)
- MT2A (metallothionein 2A)
- MT3 (metallothionein 3)

Genes annotated directly: enables, IBA; IEA (8):
- A0A5F8A118
- A0A5F8A269
- LOC708874 (metallothionein 1 -like)
- LOC709273 (metallothionein 1A-like)
- LOC709619 (metallothionein 1-like)
- MT1F
- MT1X (metallothionein 1X)
- MT4 (metallothionein 4)

Identifier: GO:0046872
Synonyms: metal binding
Parent terms: is a cation binding
Child terms with annotated genes: magnesium ion binding (226); calcium ion binding (624); alkali metal ion binding (16); lead ion binding (1); metal chelating activity (1); transition metal ion binding (1019)
